# 2-hydroxy-dATP hydrolase activity

Organism: Gallus gallus
Source: Gene Ontology annotations
Aspect: molecular function
Evidence codes: IEA electronic annotation

Catalysis of the reaction: 2-hydroxy-dATP + H2O = 2-hydroxy-dAMP + H+ + diphosphate.

Genes annotated directly (1):
- NUDT1 (nudix hydrolase 1): enables, IEA

Identifier: GO:0106378
Parent terms: is a nucleoside triphosphate diphosphatase activity
